GO term: triglyceride transfer activity
Species: Homo sapiens
Database: Gene Ontology annotations
Description: Directly binding to a triglyceride and delivering it either to an acceptor molecule or to a specific location.
Identifier: GO:0140344
Synonyms: triglyceride carrier activity
Parent terms: is a lipid transfer activity
Aspect: molecular function
Evidence codes: IDA direct assay; IEA electronic annotation; IMP mutant phenotype

Genes annotated directly (1):
- MTTP (microsomal triglyceride transfer protein): enables, IDA PMID:15897609; IDA PMID:16478722; IDA PMID:22236406; IDA PMID:25108285; 2 more
